# regulation of translation

Organism: Homo sapiens
Source: Harmonizome dataset GO Biological Process Annotations 2015
Set type: biological process

Any process that modulates the frequency, rate or extent of the chemical reactions and pathways resulting in the formation of proteins by the translation of mRNA. (Gene Ontology, GO_0006417)

Genes (268):
AARS1, ACO1, AGO1, AGO2, AGO3, AGO4, AIRE, AKT1, AKT2, ANG, APLP1, APP, ATXN2, BANK1, BARHL2, BCL3, BOLL, BTG2, C1QBP, CALR, CAPRIN1, CAPRIN2, CASC3, CCL5, CD28,
CDK4, CELF1, CELF4, CIRBP, CNOT1, CNOT10, CNOT11, CNOT2, CNOT3, CNOT6, CNOT6L, CNOT7, CNOT8, CNOT9, COA3, CPEB1, CPEB2, CPEB3, CTIF, DAPK1, DAPK3, DAZ1, DAZL, DDX1, DDX25,
DDX3X, DIO2, DNAJC1, DTD1, DTD2, EEF2, EEFSEC, EIF1, EIF1B, EIF2A, EIF2AK1, EIF2AK2, EIF2AK3, EIF2AK4, EIF2B1, EIF2B2, EIF2B3, EIF2B4, EIF2B5, EIF2S1, EIF3A, EIF3B, EIF3C, EIF3CL, EIF3D,
EIF3E, EIF3F, EIF3G, EIF3H, EIF3I, EIF3J, EIF3K, EIF3L, EIF3M, EIF4A2, EIF4A3, EIF4B, EIF4E, EIF4E1B, EIF4E2, EIF4E3, EIF4EBP1, EIF4EBP2, EIF4EBP3, EIF4G1, EIF4G2, EIF4G3, EIF4H, EIF5, EIF5A,
EIF5A2, EIF5AL1, EIF5B, ELAVL1, ENC1, EPRS1, ERBB2, ETF1, FMR1, FOXO3, FXR1, FXR2, GAPDH, GATC, GCN1, GIGYF2, GRB7, GUF1, HNRNPD, HSPB1, IARS1, IARS2, IGF2BP1, IGF2BP2, IGF2BP3,
IGFBP5, IL6, ILF3, IMP3, IMPACT, IREB2, ITGA2, KHDRBS1, KLHL25, KRT17, LARP1, LARP4B, LARP6, LARS1, LARS2, LIN28A, LRPPRC, LSM14A, LSM14B, MAGOH, MALSU1, MAPK1, MAPKAPK5, METAP1, MIF4GD,
MKNK1, MKNK2, MPV17L2, MTG1, MTG2, MTIF2, MTOR, MTPN, MTRF1, NANOS1, NANOS2, NANOS3, NCBP1, NCBP2, NCK1, NCK2, NEURL1, NGDN, NIBAN1, NPM1, NSUN4, OGFOD1, PA2G4, PABPC1, PADI6,
PAIP1, PAIP2, PAIP2B, PASK, PATL2, PER1, PER2, PINK1, PIWIL1, PIWIL2, PIWIL3, PIWIL4, POLDIP3, POLR2D, POLR2G, PPP1R15A, PRG3, PRR16, PSTK, PTCD3, PTK2B, PUM1, PUM2, PUM3, PURA,
PYM1, QKI, RACK1, RARA, RBM3, RBM4, RBM4B, RBM8A, RBMS3, RGS2, RIDA, RNF139, RPL13A, RPL38, RPS14, RPS27L, RPS3, RPS4X, RPS5, RPS6KA1, RPS6KA2, RPS6KA3, RPS6KA6, RPS6KB1, RPS6KB2,
RPS9, RXRA, SAMD4A, SARNP, SECISBP2, SELENOT, SEPSECS, SERP1, SOX4, SRP9, SRSF1, SYNCRIP, TACO1, TARBP2, THBS1, TIA1, TNF, TNRC6A, TNRC6B, TNRC6C, TOB1, TPR, TRAP1, TRIM71, TRMT6,
TRNAU1AP, TSC1, UCN, UHMK1, UPF1, UPF3A, UPF3B, UQCC1, UQCC2, USP16, VARS1, VARS2, YBX2, YBX3, ZFP36, ZFP36L1, ZNF385A, ZNF540

Link: http://amigo.geneontology.org/amigo/term/GO:0006417
